Normocytic anemia
Homo sapiens, DisGeNET, all sources

UMLS: C0085577
Class: Disease or Syndrome

Score 0.1 to 0.3 (9):
TET2, ALDOA, BPGM, HK1, MYD88, RPS29, TPI1, SF3B1, EFL1

Score below 0.1, mostly text-mined (3):
ACHE, ALB, CRP
